# MLXIP (MLX interacting protein)

Organism: Homo sapiens
Source: RegNetwork

Targets (3):
- CNPY2 (canopy FGF signaling regulator 2)
- MLX (MAX dimerization protein MLX)
- YWHAB (tyrosine 3-monooxygenase/tryptophan 5-monooxygenase activation protein beta)
